Organism: Mus musculus
Source: Mouse Genome Informatics, Mammalian Phenotype annotations of single-gene genotypes

Genes whose perturbation gives this phenotype (1):
- Hr (Hr, lysine demethylase and nuclear receptor corepressor): Hr<rh-8J>/Hr<rh-8J> PMID:9799606

Phenotype: absent hair follicle dermal papilla
absence of the mesodermal signaling center of the hair follicle consisting of closely packed specialized mesenchymal fibroblasts
Identifier: MP:0010687
Parent terms: is a abnormal hair follicle dermal papilla morphology
